Early Erythroid (id:171)
Homo sapiens, Enrichr library HuBMAP ASCT plus B augmented w RNAseq Coexpression

Set type: marker genes of a cell type
Resource: https://hubmapconsortium.github.io/ccf-asct-reporter/

Genes (100):
- HBG2 (hemoglobin subunit gamma 2)
- SMIM1 (small integral membrane protein 1 (Vel blood group))
- SIGLEC12 (sialic acid binding Ig like lectin 12)
- ACRBP (acrosin binding protein)
- P2RX1 (purinergic receptor P2X 1)
- PIM1 (Pim-1 proto-oncogene, serine/threonine kinase)
- BTK (Bruton tyrosine kinase)
- AMHR2 (anti-Mullerian hormone receptor type 2)
- GFI1B (growth factor independent 1B transcriptional repressor)
- HBQ1 (hemoglobin subunit theta 1)
- ATP2A3 (ATPase sarcoplasmic/endoplasmic reticulum Ca2+ transporting 3)
- GYPB (glycophorin B (MNS blood group))
- AHSP (alpha hemoglobin stabilizing protein)
- PRSS57 (serine protease 57)
- VAMP8 (vesicle associated membrane protein 8)
- RPS6KA1 (ribosomal protein S6 kinase A1)
- SPDYC (speedy/RINGO cell cycle regulator family member C)
- EPX (eosinophil peroxidase)
- FAM117A (family with sequence similarity 117 member A)
- PKLR (pyruvate kinase L/R)
- MATK (megakaryocyte-associated tyrosine kinase)
- LGALS12 (galectin 12)
- TESC (tescalcin)
- CLC (Charcot-Leyden crystal galectin)
- NUP210 (nucleoporin 210)
- ADGRG3 (adhesion G protein-coupled receptor G3)
- HDC (histidine decarboxylase)
- HBD (hemoglobin subunit delta)
- KLF1 (KLF transcription factor 1)
- KEL (Kell metallo-endopeptidase (Kell blood group))
- BLVRB (biliverdin reductase B)
- SPTA1 (spectrin alpha, erythrocytic 1)
- HBG1 (hemoglobin subunit gamma 1)
- ITGA2B (integrin subunit alpha 2b)
- HBM (hemoglobin subunit mu)
- R3HDM4 (R3H domain containing 4)
- AZU1 (azurocidin 1)
- IGLL1 (immunoglobulin lambda like polypeptide 1)
- CR1L (complement C3b/C4b receptor 1 like)
- KCNH2 (potassium voltage-gated channel subfamily H member 2)
- ZDHHC19 (zDHHC palmitoyltransferase 19)
- TESMIN (testis expressed metallothionein like protein)
- LYL1 (LYL1 basic helix-loop-helix family member)
- EPOR (erythropoietin receptor)
- C19orf84 (chromosome 19 open reading frame 84)
- IL9R (interleukin 9 receptor)
- HBBP1 (hemoglobin subunit beta pseudogene 1)
- HBA2 (hemoglobin subunit alpha 2)
- CA1 (carbonic anhydrase 1)
- MYL4 (myosin light chain 4)
- CISH (cytokine inducible SH2 containing protein)
- TMC6 (transmembrane channel like 6)
- CHST13 (carbohydrate sulfotransferase 13)
- APOC1 (apolipoprotein C1)
- SMIM24 (small integral membrane protein 24)
- TAL1 (TAL bHLH transcription factor 1, erythroid differentiation factor)
- TALDO1 (transaldolase 1)
- BTNL10P (butyrophilin like 10, pseudogene)
- PRG2 (proteoglycan 2, pro eosinophil major basic protein)
- MYC (MYC proto-oncogene, bHLH transcription factor)
- XK (X-linked Kx blood group antigen, Kell and VPS13A binding protein)
- FRAT2 (FRAT regulator of Wnt signaling pathway 2)
- SLC27A2 (solute carrier family 27 member 2)
- ELANE (elastase, neutrophil expressed)
- RBM38 (RNA binding motif protein 38)
- EMID1 (EMI domain containing 1)
- UNC13D (unc-13 homolog D)
- HMBS (hydroxymethylbilane synthase)
- GYPA (glycophorin A (MNS blood group))
- CBFA2T3 (CBFA2/RUNX1 partner transcriptional co-repressor 3)
- SLC25A39 (solute carrier family 25 member 39)
- MPO (myeloperoxidase)
- EPCAM (epithelial cell adhesion molecule)
- PTPN6 (protein tyrosine phosphatase non-receptor type 6)
- MS4A3 (membrane spanning 4-domains A3)
- MYB (MYB proto-oncogene, transcription factor)
- OR2W3 (olfactory receptor family 2 subfamily W member 3)
- NT5M (5',3'-nucleotidase, mitochondrial)
- DHRS13 (dehydrogenase/reductase 13)
- GATA1 (GATA binding protein 1)
- AQP10 (aquaporin 10)
- PRTN3 (proteinase 3)
- TFR2 (transferrin receptor 2)
- DEFA4 (defensin alpha 4)
- HBZ (hemoglobin subunit zeta)
- EPB42 (erythrocyte membrane protein band 4.2)
- RHAG (Rh associated glycoprotein)
- HEMGN (hemogen)
- TSPO2 (translocator protein 2)
- RNASE3 (ribonuclease A family member 3)
- CTSG (cathepsin G)
- STXBP2 (syntaxin binding protein 2)
- TRIM10 (tripartite motif containing 10)
- CEBPE (CCAAT enhancer binding protein epsilon)
- NFE2 (nuclear factor, erythroid 2)
- KCNK5 (potassium two pore domain channel subfamily K member 5)
- RNASE2 (ribonuclease A family member 2)
- HBA1 (hemoglobin subunit alpha 1)
- ICAM4 (intercellular adhesion molecule 4 (Landsteiner-Wiener blood group))
- ALAS2 (5'-aminolevulinate synthase 2)
